Disease: IVIC syndrome
Species: Homo sapiens
Database: Alliance of Genome Resources disease annotations
Description: A syndrome characterized by radial ray defect of variable severity, mixed congenital hearing loss, mild thrombocytopenia, and external ophthalmoplegia that has material basis in heterozygous mutation in the SALL4 gene on chromosome 20q13.2.
Identifier: DOID:0111381
Synonyms: Instituto Venezolano de Investigaciones Cientificas syndrome; oculo-oto-radial syndrome; oculootoradial syndrome; OORS; radial ray defects, hearing impairment, external ophthalmoplegia, and thrombocytopenia
Parent terms: is a autosomal dominant disease; is a imperforate anus; is a thrombocytopenia; is a syndrome; is a ophthalmoplegia; is a Congenital Hand Deformities; is a Bilateral Hearing Loss
Evidence codes: IAGP association of genotype and phenotype

Associated genes (1):
- SALL4 (spalt like transcription factor 4): implicated, IAGP
